Organism: Homo sapiens
Source: Enrichr library Rummagene transcription factors
Set type: gene sets mined from supplementary tables of open-access papers
Resource: https://rummagene.com/

Genes (1131):
ABCA1, ABCD2, ABCF2, ABCF2-H2BK1, ACADL, ACTA1, ACTB, ACTN4, ACTR2, ACVR2A, ACVR2B, ADAM12, ADAM33, ADCY6, ADD3, ADGRG6, ADORA3, ADPRH, ADRM1, AFAP1, AGA, AGO3, AGRN, AKAIN1, AKR1D1,
ALCAM, ALG6, AMN, ANGEL1, ANGPT1, ANGPTL2, ANK3, ANKDD1A, ANKH, ANKRD52, ANP32E, ANXA1, ANXA7, AOX1, APCDD1, API5, APP, APPBP2, AQP4, ARB2A, ARC, ARCN1, ARF1, ARF5, ARFGAP1,
ARHGAP15, ARHGAP26, ARHGAP29, ARHGAP8, ARL2BP, ARL5B, ARL6, ARL6IP1, ARL8A, ARMC8, ARVCF, ASAH1, ASB12, ASCL1, ASIC1, ASTL, ATE1, ATF7IP, ATG5, ATG7, ATIC, ATP13A4, ATP1A1, ATP1A3, ATP5MK,
ATP6V1B2, AURKAIP1, AVPR1B, AZIN1, BAG1, BAG5, BAIAP2L1, BAK1, BARX1, BARX2, BASP1, BBS5, BCL2L10, BCO1, BEND7, BFSP2, BHLHE23, BIRC3, BLOC1S5, BMAL1, BMF, BMP3, BMPR1A, BORA, BRD1,
BRMS1L, BRSK1, BTG1, BUB3, BUD23, C1D, C2CD2L, C3, C8B, CACNA1B, CACUL1, CALHM5, CALM1, CAMK4, CANX, CAPZA3, CASP6, CASTOR2, CASTOR3P, CAV3, CBLN2, CBX1, CCDC28B, CCKAR, CCL19,
CCND1, CCR7, CCT5, CD151, CD38, CD47, CD8A, CD9, CDC40, CDC73, CDH10, CDH11, CDH19, CDH2, CDH4, CDH6, CDKN2A, CDKN2B, CDKN3, CELA2A, CELA2B, CENPQ, CEP41, CERS1, CETN1,
CFDP1, CH25H, CHAT, CHD7, CHMP2B, CHMP4C, CHORDC1, CHRFAM7A, CHRNA7, CHRNB3, CHRND, CHST5, CHST6, CIDEC, CISH, CITED2, CKMT1A, CKMT1B, CKS1B, CLINT1, CLN8, CMC2, CMKLR1, CNEP1R1, CNMD,
CNN3, CNOT10, CNOT2, CNOT7, CNTFR, COCH, COL17A1, COL22A1, COL5A1, COL9A2, COL9A3, COLEC11, COMMD5, COMMD7, COPS9, COQ7, COTL1, COX10, COX17, COX6A1, COX7A2L, COXFA4, CPNE8, CRADD, CREM,
CRHR1, CRIP1, CRISPLD1, CRMP1, CRYBA4, CSNK1D, CSRP3, CST3, CSTB, CTBP1, CTDSPL, CTNNA2, CTTN, CTTNBP2, CWC22, CYB5A, CYGB, CYP19A1, CYP24A1, CYP46A1, CYRIA, DACT1, DAP, DARS1, DCAF12L1,
DCAF12L2, DCBLD2, DCN, DCT, DCTN3, DDX49, DEGS1, DEK, DEPDC1B, DERL1, DGCR6, DGCR6L, DHCR24, DHRS4, DHRS4L1, DHRS4L2, DIAPH2, DIO3, DLX5, DMD, DMP1, DMTF1, DNAAF11, DNAJC17, DNAJC27,
DNASE1L3, DNM1L, DNMT1, DNMT3A, DNPEP, DPF1, DPYSL3, DPYSL4, DRC4, DRD2, DRG1, DTNBP1, DTWD2, DUSP7, DYM, DYNLL2, DYRK1A, E2F6, ECE1, ECHDC1, ECI1, EDAR, EDN2, EDNRA, EDNRB,
EED, EFNA5, EFNB2, EGFL6, EIF1AD, EIF1AX, EIF1AY, EIF4A2, EIPR1, ELAVL1, ELMO1, ELOVL5, ELOVL7, EMB, EMC3, ENHO, ENPP2, ENPP4, ENTPD2, ENTPD8, EOMES, EPB42, EPHA3, EPHA4, EPHA5,
ERBB3, ERBB4, ERCC5, ERICH1, ERN1, ESRP2, ETFDH, ETS1, EXOC5, EXOC7, EXOC8, EXOSC2, EYA2, EYA4, F9, FAAP24, FABP1, FAM20B, FAM53A, FAP, FARP1, FASLG, FAT3, FBXL18, FBXW7,
FETUB, FGB, FGF12, FGF14, FGF2, FGF9, FGFR1OP2, FGFR2, FGFR3, FGL2, FHIT, FHOD1, FIG4, FKBP1B, FKBP3, FLI1, FMOD, FN1, FNDC3B, FNIP1, FOXC1, FOXC2, FOXD1, FOXD3, FOXN2,
FOXP1, FOXP2, FRZB, FSCN1, FTL, FUS, FUT9, FXYD2, FYN, FYTTD1, FZD1, FZD4, G3BP1, GABRB3, GABRG2, GABRQ, GALNT1, GAP43, GART, GATA3, GATD1, GBE1, GBGT1, GDF2, GDPD5,
GEMIN6, GFRA2, GFRA4, GHITM, GIP, GLCCI1, GLDC, GLI2, GLP1R, GLS2, GLYR1, GMNN, GNAI1, GNAT3, GNG10, GNG13, GNS, GOSR1, GPAT3, GPC1, GPM6B, GPR143, GPR149, GPR39, GRB2,
GRIA3, GSTA1, GSTA2, GSTA3, GSTA5, GSTO2, GTF2A1, GTF2H5, GTF3C5, GTPBP4, GXYLT1, GYPC, HABP2, HABP4, HAND1, HAPLN1, HAS2, HAUS1, HAUS2, HCLS1, HDAC3, HDDC2, HEMK2, HIBCH, HIC1,
HINT2, HIPK3, HJURP, HMGCR, HNF1A, HNRNPA1, HNRNPA1L2, HNRNPA1L3, HOXB1, HOXB8, HOXD8, HS6ST1, HSBP1, HSDL1, HSPA13, HSPA9, HSPB2, HTR6, ICOSLG, ID2, ID4, IDS, IFI27, IFI27L1, IFI27L2,
IFIH1, IFT27, IGF1R, IGF2, IGF2BP3, IGF2R, IGFBP1, IGFBP2, IGSF11, IKZF2, IL18, IL1R1, IL2RA, IL5RA, IL6R, IL6ST, IL7, IMP4, INHBA, INVS, IP6K2, IQGAP2, IRAK1BP1, IRAK4, IRF2,
IRX1, IRX2, ISL1, ITGA9, ITGB1BP1, ITGB3, ITPK1, JDP2, JMJD1C, JMJD7, KCNA4, KCNJ3, KCNMB4, KCNN2, KCTD2, KCTD9, KDR, KIAA1143, KIAA1328, KIF18A, KIF23, KIFBP, KIZ, KLF6, KLHL14,
KLHL2, KRAS, KRT7, L1CAM, LAP3, LCMT1, LDB1, LHX2, LIFR, LIG3, LIN7C, LINC02210-CRHR1, LINGO1, LLPH, LMNB1, LMO4, LOX, LPAR1, LPAR6, LRP5, LRRC28, LRRC73, LSAMP, LSG1, LSM14A,
LSM5, LSM6, LY75, LY75-CD302, LY86, LYRM1, LYSMD3, LZIC, MACROH2A1, MAD2L1, MAF, MAFB, MAGT1, MAOA, MAP7, MAPK11, MAPK3, MAPK9, MARCKS, MARCKSL1, MATN1, MATR3, MB, MBD2, MBNL3,
MC4R, MCAM, MCMBP, MCPH1, ME1, MED31, MEF2A, MEIG1, MEIS1, MELK, MEOX1, MESD, METTL16, METTL22, MFN1, MGLL, MGST1, MIB2, MICAL1, MID1, MINPP1, MITF, MMD, MMP16, MMP2,
MORF4L2, MOXD1, MRC1, MRE11, MRM2, MRPL44, MRPL45, MRPS10, MRPS35, MRPS6, MRPS7, MRPS9, MSN, MSX1, MSX2, MTIF3, MTMR9, MVB12B, MVP, MX1, MX2, MXD1, MYCN, MYD88, MYH10,
MYH9, MYL2, MYL3, MYLK, MYO6, MYOM2, NACA, NACC2, NADSYN1, NBN, NCALD, NCAPH, NDC80, NDUFA12, NDUFB6, NDUFC2, NDUFC2-KCTD14, NDUFV3, NECAB1, NEDD1, NEK7, NELFA, NEURL1, NEUROD1, NFIA,
NFKB2, NFRKB, NGFR, NIPA2, NIPSNAP1, NKX2-2, NME4, NMUR1, NOC4L, NOCT, NOTCH1, NOX4, NPAS2, NPC2, NPFFR1, NPRL2, NPTN, NPY4R, NPY4R2, NR0B1, NR1D2, NR2F2, NRF1, NRK, NRP1,
NRP2, NSA2, NSUN2, NT5C2, NTHL1, NTM, NTN3, NTRK2, NUP42, NUP58, NUP93, OAF, OIP5, OLFM4, OLIG2, OPCML, OPN1LW, OPN1MW, OPN1MW2, OPN1MW3, OR6B1, OR8D4, ORC1, OSER1, OSR2,
OSTC, OTULINL, P2RY6, PAH, PAICS, PAK5, PALM2AKAP2, PALMD, PAQR8, PARD6B, PAX3, PAX9, PBX1, PBX3, PC, PCDH1, PCMTD1, PDCD5, PDE6G, PDGFA, PDGFB, PDGFRA, PDIA4, PDK3, PDLIM3,
PDS5A, PDS5B, PDZK1IP1, PEAK1, PELI3, PEMT, PEX2, PEX7, PFKM, PGD, PGLS, PGM1, PHAX, PHF21A, PHLDA2, PIK3CG, PIP4K2A, PIP5K1A, PKD2, PKIA, PKNOX2, PLA2G4A, PLAU, PLCB4, PLCZ1,
PLEKHB2, PLP1, PLS1, PMP22, PNISR, PNPLA6, POFUT4, POLD3, POLK, POLR2B, POLR2H, POLR3A, POLR3H, POMGNT2, POR, POT1, PPARGC1A, PPFIBP1, PPP1R12A, PPP4R2, PPP6R3, PPT1, PRIM2, PRKAG1, PRKAR1A,
PRL, PRMT3, PRMT7, PROC, PROX1, PRPH2, PRPS2, PRRG1, PSMA1, PSMA2, PSMC6, PSMD2, PSMG1, PTCHD4, PTPA, PTPRA, PUF60, PUM1, QKI, RAB10, RAB11B, RAB18, RAB24, RAB5A, RAB9A,
RAD51D, RAD52, RAD54L2, RAMP2, RAN, RAP1B, RAP1BL, RASA2, RASA3, RASGEF1C, RBFA, RBL2, RBM12B, RBM24, RCAN3, RDH5, REEP5, RELA, RELL1, RELN, REPS2, RET, REV1, REXO5, RFC2,
RFC3, RGL1, RGN, RGS3, RHBG, RHNO1, RHOB, RHOQ, RIPK1, RMI2, RNF114, RNF139, RNF170, RNH1, ROS1, RPL15, RPL27A, RPL29, RPLP1, RPP38, RPS10, RPS19BP1, RPS24, RRBP1, RREB1,
RRP12, RS1, RSAD2, RSL24D1, RTN4, RTTN, RWDD3, SACM1L, SALL3, SAMM50, SAMSN1, SAMTOR, SAP18, SARAF, SCAMP1, SCCPDH, SCD, SCIN, SCN2A, SCRG1, SCTR, SDC4, SDF4, SDK1, SDSL,
SEC16B, SEC61A2, SEC61B, SEC61G, SELENOF, SELENOH, SELENOS, SEMA3A, SEMA3D, SEMA6B, SEMA7A, SEPTIN8, SEPTIN9, SERINC3, SERPINB6, SERPINE2, SERPINI1, SETD1A, SETD4, SF3A1, SF3B5, SFRP2, SFXN1, SGCB, SGMS1,
SH3KBP1, SHISA2, SIX6, SKIC8, SLC10A2, SLC15A2, SLC24A2, SLC25A26, SLC25A4, SLC31A2, SLC35A1, SLC35E3, SLC35G2, SLC37A3, SLC38A1, SLC41A2, SLC5A7, SLC68A1, SLC7A5, SLC9A9, SLCO1C1, SLN, SLX4IP, SMAD5, SMC3,
SMIM5, SMIM8, SNRK, SNRPC, SNRPD3, SNRPE, SNX10, SNX16, SOCS5, SOD1, SORL1, SOX1, SOX10, SOX11, SOX3, SOX4, SOX5, SOX6, SP8, SPRED1, SPRY1, SPRY2, SPTAN1, SPTBN1, SPTSSA,
SPTSSB, SRGAP1, SRP14, SRSF1, SRSF5, SSB, SSBP1, SSTR1, SSTR2, SSX2IP, ST3GAL1, ST3GAL3, ST3GAL5, ST8SIA1, ST8SIA2, STAT1, STAU2, STIM1, STK10, STK38L, STMN2, STMN3, STX2, STX8, STXBP1,
STXBP6, SUB1, SUCLG2, SULT1B1, SYNJ2BP, SYP, TACSTD2, TAF11, TAF1A, TAF2, TALDO1, TAPT1, TARS3, TBC1D15, TBC1D22A, TBCD, TBCK, TBL1X, TBL1XR1, TBL1Y, TBX19, TBX3, TCF7L2, TCP11X2, TDRD3,
TEAD1, TEAD4, TECTA, TECTB, TENM3, TENM4, TENT4A, TENT5A, TERF1, TET2, TEX264, TFAP2A, TFAP2B, TFCP2, TFEB, TFEC, TGFB1I1, TGFB3, TGIF1, THYN1, TIAM2, TIMD4, TIMM17B, TIMP3, TIPE1,
TIRAP, TLCD5, TLE4, TLL1, TM4SF19, TM6SF1, TMC3, TMEM11, TMEM128, TMEM131, TMEM167A, TMEM18, TMEM207, TMEM229B, TMEM39B, TMEM41B, TMEM45B, TMOD3, TMPO, TMSB4X, TNC, TNFRSF19, TNFSF10, TNR, TNS1,
TNS3, TOP1MT, TOP2B, TP53, TPD52, TPD52L1, TPRA1, TRA2B, TRAF7, TRAPPC13, TRDMT1, TRIB2, TRIM2, TRIM55, TRIM71, TRIM8, TRMU, TRPA1, TSC22D1, TSHR, TSKU, TSN, TSPAN12, TSPAN18, TUBB1,
TUBB2B, TYRP1, UBAC1, UBAP2, UBASH3A, UBE2D3, UBE2E3, UBE2G2, UBE2R2, UBE2V2, UBE3C, UBL3, UBQLN4, UBXN2B, UCHL1, UCHL5, UEVLD, UFD1, UFM1, UMOD, UNC5C, USE1, USP1, USP15, USP40,
USP48, USP7, UTP15, UTP25, VAV2, VAX1, VCF1, VCP, VDAC1, VDAC2, VDR, VEGFD, VGLL4, VIPR2, VIT, VPS13A, VPS41, VPS45, VRK1, VSIG1, VSNL1, VTI1A, WDCP, WDFY2, WDR5B,
WDR83OS, WDR91, WIPF1, WIPI2, WNT11, WNT3, WNT4, WNT5A, WNT5B, WNT7B, WRAP73, WT1, XPO5, YIPF4, YIPF7, YPEL5, YTHDC1, YWHAZ, ZBTB17, ZBTB32, ZBTB34, ZC3H14, ZEB2, ZFHX3, ZFP36L1,
ZFP36L2, ZIC1, ZMAT5, ZNF326, ZNF512B, ZYX

Gene list: PMC8764619-mmc7.xlsx-supplementary Table For The Ven-GSE131737 TFAP2B Target Genes G Gallus 1347 TFAP2B
Study: PMC8764619, GSE131737
